Organism: Homo sapiens
Source: ChEA3, literature ChIP-seq library
Content: genes bound by the factor in one published ChIP-seq study

Putative targets (1034):
AARS1, ABAT, ABCA2, ABCC6, ABCG2, ABLIM1, ACAD10, ACADSB, ACHE, ACOT13, ACOX1, ACP2, ACP6, ACSS2, ACTMAP, ACY3, ADAM9, ADD3, ADGRG6, ADH6, AFF1, AFG2A, AGBL5, AGMAT, AGXT2,
AHSG, AIF1, AIFM1, AIFM2, AIMP1, AIMP2, AJUBA, AKAP9, AKT1, ALAS1, ALDH3B1, ALDH5A1, ALKBH3, ALKBH5, ALKBH7, ALPI, AMACR, AMIGO2, AMOTL1, AMOTL2, AMPD3, ANKRD13A, ANKRD40CL, ANKS4B, ANPEP,
ANTXR2, AP1S2, AP2A1, AP2B1, APOA1, APOA2, APOA4, APOB, APOC3, APOL6, APOM, APRG1, ARF6, ARHGAP1, ARHGAP18, ARHGAP24, ARHGAP33, ARHGEF38, ARL1, ARL5A, ARL6IP6, ARMC1, ARMH1, ARNT, ARPC3,
ARPC5, ASB1, ASB9, ASF1B, ASXL1, ATAD2, ATF4, ATF5, ATF6, ATG13, ATG5, ATP23, ATP5MC1, ATP5MC3, ATP5MG, ATXN1, ATXN2, AURKA, B3GALNT2, BAG2, BAZ1B, BBC3, BCL9L, BEST1, BLCAP,
BLNK, BLOC1S1, BLOC1S2, BMF, BMS1, BOLA3, BRAP, BRD2, BRD4, BRIP1, BTNL8, C11orf52, C11orf71, C12orf60, C19orf44, C19orf73, C1D, C1orf210, C1orf220, C4BPB, C5orf22, CA5A, CACNA1G, CACNG4, CAMLG,
CAP1, CAPN13, CBLL1, CCDC107, CCDC122, CCDC142, CCDC88A, CCDC90B, CCNB1, CCNT2, CD74, CD86, CD99, CDA, CDCA2, CDK5RAP1, CDK5RAP3, CDKN1A, CDKN1B, CDX2, CELA3B, CEP85, CEP89, CERS5, CFAP20,
CFB, CFLAR, CGN, CHD1L, CHKA, CHMP5, CHORDC1, CHRAC1, CHST13, CHST14, CHST3, CHUK, CIDEC, CIPC, CIRSR, CITED2, CKMT1A, CLDN15, CLDN19, CLDN2, CLDN4, CLIC1, CLIC5, CLK1, CLN3,
CLN6, CLTC, CMC1, CNN3, CNOT1, CNOT9, COA4, COG5, COL13A1, COMMD4, COPS4, COQ10B, COQ3, COQ5, COQ8B, CORO2A, COX7A2L, CPNE8, CPSF2, CPVL, CREB3L3, CRYBG1, CRYGC, CSNK1A1, CSNK2B,
CSTF1, CSTPP1, CTH, CTNS, CWC25, CXCL2, CYCS, CYP27A1, CYP27B1, CYP2A13, CYP2A6, CYP2S1, CYP8B1, DAD1, DAPK1, DARS1, DARS2, DCAF11, DCAF17, DCTN5, DDB2, DDIT3, DDX18, DDX54, DENND1B,
DENND5B, DHCR24, DHRS3, DIAPH2, DISP2, DLAT, DLST, DLX2, DLX4, DMXL1, DNAI7, DNAJB5, DNAJC19, DNAJC30, DOK4, DPH5, DPH6, DPP3, DRC8, DSCR8, DUSP1, DUSP3, DUSP6, ECT2, EDEM1,
EDN1, EED, EEF1A1, EEF1B2, EFNA1, EHHADH, EIF2AK3, EIF3D, EIF3L, EIF5A2, EIF6, ELMOD3, EMC2, EMG1, EMP1, ENC1, EPCAM, EPHA4, EPHX2, EPHX4, EPS8, EPS8L3, ERBB2, ERBIN, ERLIN2,
ESCO1, ESRRA, ESYT2, ESYT3, ETFA, ETNPPL, ETS1, EWSR1, EXOSC10, F10, F2, FAAH2, FAAP24, FAHD2A, FAM185A, FAM3A, FAM86C1P, FBXO17, FCHO2, FCMR, FGD3, FHIT, FKBP10, FKBP8, FKBPL,
FN1, FOXP4, FOXQ1, FUT2, FUT5, FYCO1, FYRD1, FZD5, G0S2, G6PD, GADD45B, GAL3ST1, GALNT10, GALNT4, GALT, GANAB, GBA1, GCHFR, GDAP2, GDE1, GFM1, GFM2, GGCX, GIN1, GIPC2,
GIT1, GLI1, GLIDR, GLUD1, GMDS, GMNN, GMPPA, GMPR2, GNG3, GNG4, GOLGA1, GOLGA3, GOLGA4, GOLM2, GOLPH3, GOLT1A, GORAB, GOSR2, GPANK1, GPATCH8, GPD1, GPN1, GPN2, GPR17, GPRC5C,
GRB7, GRHL2, GRK4, GSDME, GSS, GSTK1, GSTM4, GTF2IRD1, GTF3C2, GUCA2A, GUCA2B, GUCY1B2, GUCY2D, GULP1, H2AC18, H2AC25, H2AX, H3C7, H4C8, H6PD, HAAO, HADH, HADHA, HADHB, HARBI1,
HBP1, HDHD5, HERC2, HEXIM2, HIGD1A, HIPK1, HM13, HMBOX1, HMCN1, HMG20A, HMGCS1, HNF1A, HNF1B, HNMT, HNRNPD, HNRNPH1, HNRNPR, HOMEZ, HOXA13, HPD, HPGD, HSD17B11, HSPA5, HSPD1, HSPE1,
HSPG2, HTRA2, HYCC1, HYCC2, ID1, IER3, IFNGR1, IFT172, IFT20, IFT27, IGBP1, IGHMBP2, IKZF5, IL13RA1, IMP4, INHBA, INHBE, INO80B, INO80D, INPP4A, INTS14, INVS, ISCA1, ISOC2, IST1,
ITFG2, ITGB1BP1, ITGB3BP, ITGB8, ITPA, ITPR3, IWS1, JPH2, JRKL, KAT6A, KDM1A, KDM4A, KGD4, KIAA0753, KIF3B, KLF11, KLHL11, KLHL23, KLHL28, KLHL6, KMT2A, KMT2E, KMT5A, KNL1, KNTC1,
KPNA2, KRR1, KSR2, LAD1, LAMB2, LAMC1, LAMC2, LAMP2, LAMTOR5, LAPTM4A, LARP4, LATS1, LDHA, LEMD3, LENG9, LETMD1, LGALS2, LGI4, LGR5, LIF, LINC00482, LINC00663, LIPT1, LMNB1, LMO3,
LNPK, LNX2, LPIN2, LRP1, LRP2, LRP5, LRRC1, LRRC46, LRRC49, LRRC61, LSM1, LSM2, LSM7, LTB4R2, LTN1, LY86, MALL, MANF, MANSC1, MAP3K11, MAP3K6, MAP4K3, MAP7, MAPK1, MARCHF6,
MARK2, MDH1B, MDH2, ME1, MFAP1, MID1IP1, MIR22HG, MITD1, MLF2, MLH1, MLN, MLYCD, MMACHC, MMP20, MMP3, MOGAT3, MPI, MPND, MPP1, MPZL2, MRPL1, MRPL10, MRPL11, MRPL15, MRPL16,
MRPL19, MRPL2, MRPL21, MRPL30, MRPL33, MRPS10, MRPS16, MRPS30, MRPS31, MRPS33, MSH5, MSL2, MSRA, MTF2, MTIF2, MTMR4, MTMR8, MTO1, MTRF1, MUC1, MUC13, MX2, MYO1A, MYO1E, MYO7A,
N4BP1, NAA80, NABP2, NADK2, NAP1L2, NAPEPLD, NARS2, NAT8, NAT8B, NBR1, NCLN, NCOA2, NDOR1, NDRG1, NDUFA6, NDUFB3, NDUFC2, NDUFS1, NDUFS5, NDUFS6, NEDD8, NEDD9, NEK2, NES, NFATC2IP,
NFATC3, NFKBIA, NGEF, NGRN, NIPAL1, NIT2, NKPD1, NME1, NONO, NOP10, NOP16, NOSTRIN, NOTCH2, NOX1, NPTXR, NQO2, NR0B2, NR1H3, NR2C1, NR2F1, NT5DC1, NTN4, NUCKS1, NUDCD1, NUDT16,
NUDT6, NUFIP1, NUP107, OGA, OGT, OR7D2, ORC2, ORC3, OSBPL11, OSGEP, OSTC, OTULINL, P3H4, PAK1, PALB2, PAN2, PANK1, PAQR4, PARD3B, PARL, PCBP2, PCCA, PCDH1, PCDH7, PCF11,
PCK1, PCYT1B, PDE11A, PDE6D, PDK1, PDK3, PDLIM5, PDSS1, PDZK1, PERP, PEX3, PEX5, PEX5L, PFAS, PFDN2, PFKFB1, PGAP1, PHACTR4, PHAF1, PHB1, PHF8, PHKA2, PHLDA2, PHLDB1, PIK3R3,
PIM1, PIM3, PINK1, PITPNB, PITX1, PKIG, PLA2G12B, PLCXD2, PLEKHG2, PLSCR1, PMPCB, PNCK, PNLIPRP1, PNLIPRP2, PNPLA4, PNPO, PNRC2, POLG, POLR1H, POLR2B, POLR2H, PON2, POP5, PPFIA3, PPIC,
PPIG, PPIL2, PPOX, PPP1R11, PPP1R15B, PPP1R3D, PPP2R1B, PPP5C, PPTC7, PQBP1, PRDM10, PRF1, PRKAR1A, PRPF38B, PRR15L, PRR3, PRRC2C, PRRG2, PRSS36, PSEN1, PSG1, PSG2, PSMB1, PSMB3, PSMB7,
PSMC4, PSMD10, PSMD9, PSME3IP1, PTCD2, PTEN, PTPA, PTPRG, PTPRM, PUS10, PWP1, PYROXD1, RAB11FIP1, RAB2B, RAB33B, RAB5B, RABGGTB, RABL3, RAD51AP1, RAD54L, RAP2B, RARS2, RASSF9, RBBP5, RBBP7,
RBM12, RBM18, RBM39, RBM4, RBM42, RBX1, RDH13, RDH5, REXO4, RGL1, RIPK4, RMND5A, RNF11, RNF121, RNF149, RNF152, RNF34, RNF5, RNF6, ROCK2, RP1L1, RPL18, RPL27, RPL31, RPL34,
RPS26, RPS3A, RPS7, RPS9, RREB1, SARDH, SASS6, SAT2, SATL1, SCARB2, SCD, SCGN, SCML2, SCNN1A, SDC1, SDC4, SDF2, SDHAF3, SEH1L, SELENOI, SELENOP, SELENOT, SEM1, SEMA3C, SENP2,
SENP3, SERP1, SERPINA10, SERPINB1, SERPINC1, SERPINF2, SERPINH1, SETD9, SETDB1, SETMAR, SF3A2, SFSWAP, SFTPD, SFXN2, SGK1, SGTB, SH3BGRL2, SH3RF2, SHBG, SIAH2, SIKE1, SLC16A1, SLC16A4, SLC17A5, SLC17A7,
SLC20A2, SLC22A4, SLC23A1, SLC25A20, SLC25A28, SLC26A1, SLC26A3, SLC28A1, SLC31A1, SLC36A1, SLC38A1, SLC38A5, SLC39A5, SLC41A1, SLC4A1AP, SLC67A1-AS, SLC7A5, SLC7A5P1, SLC7A6OS, SLC7A9, SLC9A6, SLC9A8, SMAD6, SMARCAD1, SMARCC2,
SMARCD2, SMYD2, SMYD5, SNF8, SNHG29, SNRNP35, SNRPA1, SNRPB, SNRPB2, SNRPD3, SNRPE, SNRPF, SNX25, SOAT1, SOAT2, SOCS5, SOX5, SP8, SPATA2, SPEF2, SPINK1, SPRED1, SPRY2, SPRY4, SRF,
SRSF1, SRSF4, SRSF8, SSBP1, SSTR1, ST3GAL6, STAG3L1, STARD7, STAT6, STEAP2, STK24, STK31, STX16, STX18, STX6, SUCLA2, SUGT1, SULT1B1, SUPT7L, SUSD4, SUV39H1, SYT7, TADA1, TARS1, TBC1D16,
TBC1D19, TBCK, TBL1X, TBP, TBX4, TCAF1, TCEAL1, TCERG1, TCF7L2, TCIRG1, TDP2, TEAD4, TECPR1, TECTA, TEF, TGS1, THAP5, THAP7, THNSL1, THRA, TIA1, TIGD4, TIMCC, TIMM17A, TIMM22,
TIMM44, TIMM9, TK2, TLR2, TMA16, TMBIM1, TMED2, TMEM101, TMEM135, TMEM139, TMEM140, TMEM144, TMEM167B, TMEM177, TMEM38B, TMEM53, TMEM87A, TMEM97, TMPRSS4, TMT1B, TNFRSF11B, TNFRSF1A, TOGARAM1, TOMM20L, TOMM7,
TOMM70, TOP1MT, TOP3A, TP53INP2, TP53TG1, TPRKB, TPT1, TRAPPC1, TRAPPC4, TREH, TRIM2, TRIM23, TRIM40, TRMT13, TSG101, TSKU, TSLIG3B, TSPAN1, TTC22, TTF2, TTI1, TYSND1, TYW1, TYW5, UACA,
UBC, UBE2D3, UBE2K, UBE2R2, UBE2V2, UBE2Z, UBE3B, UBE4A, UBXN1, UCHL3, UMPS, UNC5B, UNC5CL, UPB1, UPF3B, USP3, USP36, USP37, USP46, UTP15, UVRAG, VAMP8, VANGL1, VIRMA, VPS11,
VPS28, VPS33A, VPS41, VPS54, VTI1A, VTN, WASF2, WBP4, WDFY3, WDR12, WDR26, WDR44, WDR53, WDR83, WHR1, XBP1, XKRX, XTBD1, XYLT2, ZBTB2, ZBTB40, ZC3H15, ZCWPW1, ZDHHC5, ZDHHC6,
ZFAND3, ZFP36L2, ZKSCAN4, ZMYM1, ZNF143, ZNF148, ZNF184, ZNF223, ZNF224, ZNF225, ZNF230, ZNF3, ZNF343, ZNF408, ZNF418, ZNF431, ZNF443, ZNF480, ZNF529, ZNF561, ZNF562, ZNF587, ZNF592, ZNF600, ZNF607,
ZNF615, ZNF689, ZNF696, ZNF703, ZNF747, ZNF775, ZNF79, ZNF791, ZSWIM3

Experiment (factor, PMID, method, cell type, species): HNF4A 19761587 CHIPCHIP CACO2 HUMAN
